# peripheral region of growth cone

Organism: Homo sapiens
Source: miEAA, miRPathDB GO Cellular component mature

microRNAs (1):
hsa-miR-155-5p
